Relations of Homo sapiens EIF1AX in MSigDB transcription factor motif sets, through Pathway Commons

EIF1AX has its expression controlled by E2F1; E2F4; ESR1; LEF1; NRF1; PAX4; POU2F1; RB1; TFDP1.